Chordoma
Homo sapiens, Human Phenotype Ontology gene annotations

A chordoma is a tumor that arises from embryonic remnants of the notochord along the length of the neuraxis. Chordomas generally occur in the sacrum, intracranially at the clivus, or along the spinal axis.

Identifier: HP:0010762
Parent terms: is a Neoplasm of the skeletal system

Genes with this phenotype in their diseases (3):
- IFNG (interferon gamma): tuberous sclerosis 2 (OMIM:613254)
- TSC1 (TSC complex subunit 1): tuberous sclerosis 1 (OMIM:191100)
- TSC2 (TSC complex subunit 2): tuberous sclerosis 2 (OMIM:613254)
